PD179469
Homo sapiens, Probes & Drugs

Targets (4):
- OPRD1 (opioid receptor delta 1): cellular pActivity 5.02
- OPRK1 (opioid receptor kappa 1): cellular pActivity 5.44
- OPRL1 (opioid related nociceptin receptor 1): cellular pActivity 6.75
- OPRM1 (opioid receptor mu 1): cellular pActivity 5.53
